microRNA set: ZNF329
Species: Homo sapiens
Database: miEAA, miRTarBase mature

microRNAs (73):
- hsa-miR-30c-2-3p
- hsa-miR-548s
- hsa-miR-6799-5p
- hsa-miR-4768-3p
- hsa-miR-4673
- hsa-miR-6884-5p
- hsa-miR-450a-1-3p
- hsa-miR-4433a-3p
- hsa-miR-10a-5p
- hsa-miR-1976
- hsa-miR-1915-3p
- hsa-miR-6732-3p
- hsa-miR-7854-3p
- hsa-miR-7160-5p
- hsa-miR-3913-5p
- hsa-miR-3681-3p
- hsa-miR-4421
- hsa-miR-6134
- hsa-miR-4722-3p
- hsa-miR-7106-5p
- hsa-miR-6779-5p
- hsa-miR-4662a-5p
- hsa-miR-6513-5p
- hsa-miR-4728-5p
- hsa-miR-3689c
- hsa-miR-548c-3p
- hsa-miR-6727-3p
- hsa-miR-6818-3p
- hsa-miR-4726-3p
- hsa-miR-4645-5p
- hsa-miR-6895-3p
- hsa-miR-6849-3p
- hsa-miR-30c-1-3p
- hsa-miR-654-5p
- hsa-miR-6780a-5p
- hsa-miR-4684-5p
- hsa-miR-10b-5p
- hsa-miR-7162-3p
- hsa-miR-5699-3p
- hsa-miR-4676-5p
- hsa-miR-575
- hsa-miR-3689a-3p
- hsa-miR-6764-5p
- hsa-miR-485-5p
- hsa-miR-3929
- hsa-miR-4279
- hsa-miR-149-3p
- hsa-miR-6787-3p
- hsa-miR-339-5p
- hsa-miR-4755-3p
- hsa-miR-6747-3p
- hsa-miR-3926
- hsa-miR-541-3p
- hsa-miR-1273h-5p
- hsa-miR-6883-5p
- hsa-miR-3190-5p
- hsa-miR-887-5p
- hsa-miR-128-3p
- hsa-miR-4478
- hsa-miR-665
- hsa-miR-6785-5p
- hsa-miR-6788-5p
- hsa-miR-5571-5p
- hsa-miR-3121-3p
- hsa-miR-6840-3p
- hsa-miR-1228-5p
- hsa-miR-216a-3p
- hsa-miR-30b-3p
- hsa-miR-498-5p
- hsa-miR-3122
- hsa-miR-3689b-3p
- hsa-miR-6858-3p
- hsa-miR-593-3p
